insidious onset
Homo sapiens, Harmonizome dataset HPO Gene-Disease Associations

Gradual, very slow onset of disease manifestations. (Human Phenotype Ontology, HP_0003587)

Link: http://compbio.charite.de/hpoweb/showterm?id=HP:0003587
Set type: phenotype
Association: gene-phenotype associations by mapping disease genes to disease phenotypes
Measurement: association by data aggregation

Genes (8):
ATL1, EIF4G1, MPZ, NIPA1, OPA1, PMP22, SPAST, WASHC5
